olfactory bulb axon guidance (GO:0071678)
Mus musculus, miEAA, GO Annotations indirect mature

microRNAs (12):
- mmu-miR-15b-5p
- mmu-miR-374b-5p
- mmu-miR-3102-3p
- mmu-miR-1907
- mmu-miR-497a-5p
- mmu-miR-15a-5p
- mmu-miR-7b-5p
- mmu-miR-129-5p
- mmu-miR-322-5p
- mmu-miR-3093-5p
- mmu-miR-195a-5p
- mmu-miR-16-5p
